import into nucleus
Arabidopsis thaliana, Gene Ontology annotations

The directed movement of substances into the nucleus.

Identifier: GO:0051170
Synonyms: nuclear import; nuclear translocation
Parent terms: is a nucleocytoplasmic transport
Child terms with annotated genes: RNA import into nucleus (1); protein import into nucleus (52)
Aspect: biological process
Evidence codes: IDA direct assay; IEA electronic annotation

Genes annotated directly (5):
- FHL (far-red-elongated hypocotyl1-like protein): involved in, IEA
- FHY1: involved in, IEA
- PRR5 (two-component response regulator-like protein): acts upstream of or within, IDA PMID:20407420
- TRN1: acts upstream of or within, IDA PMID:14756317
- VIP1 (VIRE2-interacting protein 1): acts upstream of or within, IDA PMID:15824315

Further genes annotated to more specific terms (52):
AT1G10390 AT1G12930 AT1G24310 AT1G26170 AT1G59660 AT1G63540 AT1G66080 AT2G05120 AT2G16960 AT2G30050 AT2G41620 AT3G01340 AT3G08943 AT3G08947 AT3G08960 AT3G14120 AT3G16310 AT3G57350 AT3G59020 AT4G12760 AT4G24880 AT4G27640 AT4G32910 AT4G38760 AT5G49305
AT5G53480 emb2734 EMB2766 IMPA-1 IMPA-2 IMPA-4 IMPA-5 IMPA-6 IMPA-7 IMPA-8 IMPA-9 MOS14 MOS6 MOS7 NTF2A NTF2B NTL NUA NUP155 RAN-1 RAN2 RAN3 RAN4 RANBP1 RANGAP1
SAD2 SAR1
